# task1

Organism: Homo sapiens
Source: Harmonizome dataset GeneRIF Biological Term Annotations
Set type: biological term
Association: gene-biological term associations from literature-supported statements describing functions of genes
Measurement: association by literature curation

cell line derived from -666 (Catalogue of Somatic Mutations In Cancer)

Genes (7):
- STX8 (syntaxin 8)
- NOX4 (NADPH oxidase 4)
- S100A10 (S100 calcium binding protein A10)
- KCNK9 (potassium two pore domain channel subfamily K member 9)
- KCNK3 (potassium two pore domain channel subfamily K member 3)
- YWHAQ (tyrosine 3-monooxygenase/tryptophan 5-monooxygenase activation protein theta)
- EDN1 (endothelin 1)
